Gene list: Decreased Neuronal Precursor Proliferation MP:0020394
Species: Mus musculus
Database: Enrichr library MGI Mammalian Phenotype Level 4 2024
Set type: genes associated with a phenotype
Resource: http://www.informatics.jax.org/

Genes (13):
- Ascl1 (achaete-scute family bHLH transcription factor 1)
- Btg1 (BTG anti-proliferation factor 1)
- Chmp1a (charged multivesicular body protein 1A)
- Cyren (cell cycle regulator of NHEJ)
- Katna1 (katanin p60 (ATPase-containing) subunit A1)
- Myt1l (myelin transcription factor 1-like)
- Nap1l1 (nucleosome assembly protein 1-like 1)
- Plxnb2 (plexin B2)
- Pura (purine rich element binding protein A)
- Rbfox3 (RNA binding protein, fox-1 homolog (C. elegans) 3)
- Sf3b4 (splicing factor 3b, subunit 4)
- Sp9 (trans-acting transcription factor 9)
- Tuba1a (tubulin, alpha 1A)
